Phenotype: Attention deficit hyperactivity disorder (part 1 of 2)
Species: Homo sapiens
Database: Human Phenotype Ontology gene annotations
Description: Attention deficit hyperactivity disorder (ADHD) manifests at age 2-3 years or by first grade at the latest. The main symptoms are distractibility, impulsivity, hyperactivity, and often trouble organizing tasks and projects, difficulty going to sleep, and social problems from being aggressive, loud, or impatient.
Identifier: HP:0007018
Synonyms: ADHD; Attention deficit; Attention deficit disorder; Attention deficit-hyperactivity disorder; Attention deficits; Childhood attention deficit/hyperactivity disorder
Parent terms: is a Short attention span; is a Hyperactivity

Genes with this phenotype in their diseases (448):
- AARS1: Non-specific early-onset epileptic encephalopathy (ORPHA:442835, occasional)
- ABCD1: adrenoleukodystrophy (OMIM:300100)
- ACTL6B (actin like 6B): Non-specific early-onset epileptic encephalopathy (ORPHA:442835, occasional)
- ADGRL1: developmental delay, behavioral abnormalities, and neuropsychiatric disorders (OMIM:620065, 4/9)
- ADH5: AMED syndrome, digenic (OMIM:619151, 1/7)
- ADNP: Helsmoortel-Van der Aa syndrome (ORPHA:404448, frequent); ADNP-related multiple congenital anomalies - intellectual disability - autism spectrum disorder (OMIM:615873, 2/10)
- AGO1: neurodevelopmental disorder with language delay and behavioral abnormalities, with or without seizures (OMIM:620292, 15/22)
- AGO2: Lessel-Kreienkamp syndrome (OMIM:619149, 8/15)
- ALKBH8: intellectual developmental disorder, autosomal recessive 71 (OMIM:618504, 2/7)
- AMOTL1: craniofaciocardiohepatic syndrome (OMIM:621192, 3/3)
- ANAPC1: Rothmund-Thomson syndrome type 1 (ORPHA:221008, occasional)
- ANKRD11: KBG syndrome (OMIM:148050, 1/7)
- ANKRD17: Chopra-Amiel-Gordon syndrome (OMIM:619504, 4/34)
- AP2M1: Epilepsy with myoclonic-atonic seizures (ORPHA:1942, frequent)
- AP3B2: Non-specific early-onset epileptic encephalopathy (ORPHA:442835, occasional)
- APC2: Sotos syndrome (ORPHA:821, very rare)
- ARID2: Coffin-Siris syndrome 6 (OMIM:617808, 3/4)
- ARPC4: developmental delay, language impairment, and ocular abnormalities (OMIM:620141, 2/7)
- ARVCF: 22q11.2 deletion syndrome (ORPHA:567, frequent)
- ASCC3: intellectual developmental disorder, autosomal recessive 81 (OMIM:620700, 2/9)
- ASL: Argininosuccinic aciduria (ORPHA:23, occasional)
- ASPM: microcephaly 5, primary, autosomal recessive (OMIM:608716)
- ATM: Familial colorectal cancer Type X (ORPHA:440437, frequent)
- ATP1A2: developmental and epileptic encephalopathy 98 (OMIM:619605, 1/6); Non-specific early-onset epileptic encephalopathy (ORPHA:442835, occasional)
- ATP1A3: Non-specific early-onset epileptic encephalopathy (ORPHA:442835, occasional)
- ATP6V0A1: neurodevelopmental disorder with epilepsy and brain atrophy (OMIM:619971, 1/2)
- ATP6V1A: Non-specific early-onset epileptic encephalopathy (ORPHA:442835, occasional)
- ATP9A: neurodevelopmental disorder with poor growth and behavioral abnormalities (OMIM:620242, 5/5)
- ATXN7L3: Harel-Tora neurodevelopmental syndrome (OMIM:621377, 1/2)
- AUTS2: Autism spectrum disorder due to AUTS2 deficiency (ORPHA:352490, occasional)
- BAP1: Kury-Isidor syndrome (OMIM:619762, 3/10)
- BAZ1B: Williams syndrome (ORPHA:904, frequent)
- BCKDK: branched-chain keto acid dehydrogenase kinase deficiency (OMIM:614923, 4/18)
- BCL11A: 2p15p16.1 microdeletion syndrome (ORPHA:261349, frequent)
- BCORL1: Shukla-Vernon syndrome (OMIM:301029, 2/5)
- BCR: Distal 22q11.2 microdeletion syndrome (ORPHA:261330, occasional)
- BMPR1A: Familial colorectal cancer Type X (ORPHA:440437, frequent)
- BRCA2 (BRCA2 DNA repair associated): Familial colorectal cancer Type X (ORPHA:440437, frequent)
- BRD4: Cornelia de Lange syndrome (ORPHA:199, frequent)
- BUD23: Williams syndrome (ORPHA:904, frequent)
- CABP4: Sleep-related hypermotor epilepsy (ORPHA:98784, very rare)
- CACHD1: Davis-Wells syndrome (OMIM:621566, 1/1)
- CACNA1A: Non-specific early-onset epileptic encephalopathy (ORPHA:442835, occasional)
- CACNA1B (calcium voltage-gated channel subunit alpha1 B): Non-specific early-onset epileptic encephalopathy (ORPHA:442835, occasional)
- CACNA1C: neurodevelopmental disorder with hypotonia, language delay, and skeletal defects with or without seizures (OMIM:620029, 3/25)
- CACNA1H: Childhood absence epilepsy (ORPHA:64280, frequent)
- CACNA2D1: Non-specific early-onset epileptic encephalopathy (ORPHA:442835, occasional)
- CAMTA1: cerebellar dysfunction with variable cognitive and behavioral abnormalities (OMIM:614756, 1/3)
- CAPRIN1: neurodevelopmental disorder with language impairment, autism, and attention deficit-hyperactivity disorder (OMIM:620782, 9/11)
- CARS1: microcephaly, developmental delay, and brittle hair syndrome (OMIM:618891, 1/4)
- CASP2 (caspase 2): intellectual developmental disorder, autosomal recessive 80, with variant lissencephaly (OMIM:620653, 1/3)
- CDC42BPB: Chilton-Okur-Chung neurodevelopmental syndrome (OMIM:619841, 2/14)
- CDH11: Teebi hypertelorism syndrome 2 (OMIM:619736, 2/19)
- CDH2: Attention Deficit-Hyperactivity Disorder 8 (OMIM:619957, 3/3); agenesis of corpus callosum, cardiac, ocular, and genital syndrome (OMIM:618929, 2/8)
- CDK19: Non-specific early-onset epileptic encephalopathy (ORPHA:442835, occasional)
- CDK8: intellectual developmental disorder with hypotonia and behavioral abnormalities (OMIM:618748, 4/12)
- CDKN1C: Silver-Russell syndrome due to a point mutation (ORPHA:397590, occasional)
- CDON: Midline interhemispheric variant of holoprosencephaly (ORPHA:93926, frequent); Lobar holoprosencephaly (ORPHA:93924, frequent); Alobar holoprosencephaly (ORPHA:93925, frequent); 1 more
- CELF2: Non-specific early-onset epileptic encephalopathy (ORPHA:442835, occasional)
- CHD2: Epilepsy with myoclonic-atonic seizures (ORPHA:1942, frequent)
- CHD3: Snijders Blok-Campeau syndrome (OMIM:618205, 3/24)
- CHD5: parenti-mignot neurodevelopmental syndrome (OMIM:619873, 1/11)
- CHD7: CHARGE syndrome (ORPHA:138, frequent)
- CHD8: intellectual developmental disorder with autism and macrocephaly (OMIM:615032, 7/33); 14q11.2 microduplication syndrome (ORPHA:261229, frequent)
- CHEK2: Familial colorectal cancer Type X (ORPHA:440437, frequent)
- CHRNA2: Sleep-related hypermotor epilepsy (ORPHA:98784, very rare)
- CHRNA4: Sleep-related hypermotor epilepsy (ORPHA:98784, very rare)
- CHRNA7: 15q13.3 microdeletion syndrome (ORPHA:199318, occasional)
- CHRNB2: Sleep-related hypermotor epilepsy (ORPHA:98784, very rare)
- CIC: intellectual developmental disorder, autosomal dominant 45 (OMIM:617600, 1/5)
- CLIP2: Williams syndrome (ORPHA:904, frequent)
- CLTC: Non-specific early-onset epileptic encephalopathy (ORPHA:442835, occasional); intellectual developmental disorder, autosomal dominant 56 (OMIM:617854, 2/12)
- CNKSR2 (connector enhancer of kinase suppressor of Ras 2): Non-specific early-onset epileptic encephalopathy (ORPHA:442835, occasional); intellectual developmental disorder, X-linked, syndromic, Houge type (OMIM:301008, 4/4)
- CNTNAP2: cortical dysplasia-focal epilepsy syndrome (OMIM:610042, 8/9)
- COMT: 22q11.2 deletion syndrome (ORPHA:567, frequent)
- CORO1A: severe combined immunodeficiency due to CORO1A deficiency (OMIM:615401, 1/1)
- CPLX1: Myoclonic epilepsy of infancy (ORPHA:86909, very frequent)
- CRBN: intellectual developmental disorder, autosomal recessive 2 (OMIM:607417, 2/5)
- CRH: Sleep-related hypermotor epilepsy (ORPHA:98784, very rare)
- CRIPTO: Midline interhemispheric variant of holoprosencephaly (ORPHA:93926, frequent); Lobar holoprosencephaly (ORPHA:93924, frequent); Alobar holoprosencephaly (ORPHA:93925, frequent); 1 more
- CRKL: Distal 22q11.2 microdeletion syndrome (ORPHA:261330, occasional)
- CSGALNACT1: skeletal dysplasia, mild, with joint laxity and advanced bone age (OMIM:618870, 2/2)
- CSNK2A1: Okur-Chung neurodevelopmental syndrome (OMIM:617062, 2/5)
- CTCF: CTCF-related neurodevelopmental disorder (OMIM:615502, 4/46)
- CTSH: Narcolepsy type 1 (ORPHA:2073, frequent)
- CYFIP2: Non-specific early-onset epileptic encephalopathy (ORPHA:442835, occasional)
- CYP27A1: Cerebrotendinous xanthomatosis (ORPHA:909, occasional)
- DALRD3: Non-specific early-onset epileptic encephalopathy (ORPHA:442835, occasional)
- DCDC2: Senior-Boichis syndrome (ORPHA:84081, occasional)
- DDB1: White-Kernohan syndrome (OMIM:619426, 1/8)
- DEPDC5 (DEP domain containing 5, GATOR1 subcomplex subunit): Non-specific early-onset epileptic encephalopathy (ORPHA:442835, occasional); Sleep-related hypermotor epilepsy (ORPHA:98784, very rare)
- DHCR7: Smith-Lemli-Opitz syndrome (ORPHA:818, frequent)
- DHDDS: Non-specific early-onset epileptic encephalopathy (ORPHA:442835, occasional)
- DHTKD1: 2-aminoadipic 2-oxoadipic aciduria (OMIM:204750, 1/2); 2-aminoadipic 2-oxoadipic aciduria (ORPHA:79154, occasional)
- DISP1: Midline interhemispheric variant of holoprosencephaly (ORPHA:93926, frequent); Lobar holoprosencephaly (ORPHA:93924, frequent); Alobar holoprosencephaly (ORPHA:93925, frequent); 1 more
- DLG3: intellectual developmental disorder, X-linked 90 (OMIM:300850, 3/6)
- DLL1: Midline interhemispheric variant of holoprosencephaly (ORPHA:93926, frequent); Lobar holoprosencephaly (ORPHA:93924, frequent); Alobar holoprosencephaly (ORPHA:93925, frequent); 2 more
- DNAJC12: hyperphenylalaninemia due to DNAJC12 deficiency (OMIM:617384, 1/5)
- DNAJC30: Williams syndrome (ORPHA:904, frequent)
- DNM1: Non-specific early-onset epileptic encephalopathy (ORPHA:442835, occasional)
- DPH1: Craniofacial dysplasia-short stature-ectodermal anomalies-intellectual disability syndrome (ORPHA:459061, occasional)
- DPH2 (diphthamide biosynthesis 2): Craniofacial dysplasia-short stature-ectodermal anomalies-intellectual disability syndrome (ORPHA:459061, occasional)
- DPYS: Dihydropyrimidinuria (ORPHA:38874, occasional)
- DRD4: attention deficit-hyperactivity disorder (OMIM:143465)
- DRD5: attention deficit-hyperactivity disorder (OMIM:143465)
- DTNA: myopathy with myalgia, increased serum creatine kinase, and with or without episodic rhabdomyolysis 2 (OMIM:620971, 1/10)
- DYNC1I2: neurodevelopmental disorder with microcephaly and structural brain anomalies (OMIM:618492, 3/3)
- DYRK1A: Intellectual disability syndrome due to a DYRK1A point mutation (ORPHA:464311, occasional)
- EBF3: Distal deletion 10q syndrome (ORPHA:96148, occasional)
- EEF1A2: Non-specific early-onset epileptic encephalopathy (ORPHA:442835, occasional)
- EHMT1: Kleefstra syndrome 1 (OMIM:610253, 7/104)
- EIF2AK1: leukoencephalopathy, motor delay, spasticity, and dysarthria syndrome (OMIM:618878, 1/1)
- EIF4A2: neurodevelopmental disorder with hypotonia and speech delay, with or without seizures (OMIM:620455, 1/1)
- EIF4H: Williams syndrome (ORPHA:904, frequent)
- ELFN1: Dursun-Ozgul neurodevelopmental syndrome (OMIM:621344, 4/6)
- ELN: Williams syndrome (ORPHA:904, frequent); Williams-Beuren syndrome (OMIM:194050, frequent)
- EPCAM: Lynch syndrome (ORPHA:144, frequent)
- FANCD2: Fanconi anemia complementation group D2 (OMIM:227646, 3/29)
- FANCL: Fanconi anemia complementation group L (OMIM:614083, 1/1)
- FBXO28: Non-specific early-onset epileptic encephalopathy (ORPHA:442835, occasional)
- FERRY3: intellectual developmental disorder, autosomal recessive 66 (OMIM:618221, 1/1)
- FGD1: Aarskog-Scott syndrome (ORPHA:915, occasional); Aarskog-Scott syndrome, X-linked (OMIM:305400)
- FGF12: Non-specific early-onset epileptic encephalopathy (ORPHA:442835, occasional)
- FGF8 (fibroblast growth factor 8): Midline interhemispheric variant of holoprosencephaly (ORPHA:93926, frequent); Lobar holoprosencephaly (ORPHA:93924, frequent); Alobar holoprosencephaly (ORPHA:93925, frequent); 1 more
- FGFR1: Lobar holoprosencephaly (ORPHA:93924, frequent); Semilobar holoprosencephaly (ORPHA:220386, frequent)
- FGFR3: Muenke syndrome (OMIM:602849, 14/59)
- FKBP6: Williams syndrome (ORPHA:904, frequent)
- FLG: Recessive X-linked ichthyosis (ORPHA:461, frequent)
- FLI1: Jacobsen syndrome (ORPHA:2308, frequent)
- FMR1: Fragile X syndrome (ORPHA:908, frequent)
- FOXG1: Non-specific early-onset epileptic encephalopathy (ORPHA:442835, occasional)
- FOXH1: Midline interhemispheric variant of holoprosencephaly (ORPHA:93926, frequent); Lobar holoprosencephaly (ORPHA:93924, frequent); Alobar holoprosencephaly (ORPHA:93925, frequent); 1 more
- FOXP1: FOXP1 Syndrome (ORPHA:391372, occasional); intellectual disability-severe speech delay-mild dysmorphism syndrome (OMIM:613670, 2/3)
- FRYL: Pan-Chung-Bellen syndrome (OMIM:621049, 2/2)
- FZR1: Non-specific early-onset epileptic encephalopathy (ORPHA:442835, occasional)
- GABBR1: neurodevelopmental disorder with language delay and variable cognitive abnormalities (OMIM:620502, 2/4)
- GABBR2: Non-specific early-onset epileptic encephalopathy (ORPHA:442835, occasional)
- GABRA1: Childhood absence epilepsy (ORPHA:64280, frequent)
- GABRA2: Non-specific early-onset epileptic encephalopathy (ORPHA:442835, occasional)
- GABRA5: Non-specific early-onset epileptic encephalopathy (ORPHA:442835, occasional)
- GABRB2: Non-specific early-onset epileptic encephalopathy (ORPHA:442835, occasional)
- GABRB3: Childhood absence epilepsy (ORPHA:64280, frequent); developmental and epileptic encephalopathy, 43 (OMIM:617113, 2/4)
- GABRG2: Childhood absence epilepsy (ORPHA:64280, frequent); Non-specific early-onset epileptic encephalopathy (ORPHA:442835, occasional); Self-limited epilepsy with centrotemporal spikes (ORPHA:1945, occasional)
- GALC: Late-infantile/juvenile Krabbe disease (ORPHA:206443, occasional)
- GALT: Classic galactosemia (ORPHA:79239, occasional)
- GAS1: Midline interhemispheric variant of holoprosencephaly (ORPHA:93926, frequent); Lobar holoprosencephaly (ORPHA:93924, frequent); Alobar holoprosencephaly (ORPHA:93925, frequent); 1 more
- GATA4: 8p23.1 microdeletion syndrome (ORPHA:251071, frequent)
- GBA1: Gaucher disease-ophthalmoplegia-cardiovascular calcification syndrome (ORPHA:2072, occasional)
- GLI2: Midline interhemispheric variant of holoprosencephaly (ORPHA:93926, frequent); Lobar holoprosencephaly (ORPHA:93924, frequent); Alobar holoprosencephaly (ORPHA:93925, frequent); 1 more
- GLUD1 (glutamate dehydrogenase 1): Hyperinsulinism-hyperammonemia syndrome (ORPHA:35878, frequent)
- GNAQ: Sturge-Weber syndrome (ORPHA:3205, frequent)
- GNB1: intellectual developmental disorder, autosomal dominant 42 (OMIM:616973, 2/13)
- GNB5: language delay and attention deficit-hyperactivity disorder/cognitive impairment with or without cardiac arrhythmia (OMIM:617182, 3/4)
- GNE: Sialuria (ORPHA:3166, very frequent); sialuria (OMIM:269921)
- GP1BB: 22q11.2 deletion syndrome (ORPHA:567, frequent)
- GRIA1 (glutamate ionotropic receptor AMPA type subunit 1): intellectual developmental disorder, autosomal dominant 67 (OMIM:619927, 3/7)
- GRIK2: neurodevelopmental disorder with impaired language and ataxia and with or without seizures (OMIM:619580, 1/11)
- GRIN2A: Self-limited epilepsy with centrotemporal spikes (ORPHA:1945, occasional); Landau-Kleffner syndrome (ORPHA:98818, frequent); epilepsy, focal, with speech disorder and with or without impaired intellectual development (OMIM:245570, 6/36)
- GRIN2D: Non-specific early-onset epileptic encephalopathy (ORPHA:442835, occasional)
- GTF2I: Williams syndrome (ORPHA:904, frequent)
- GTF2IRD1: Williams syndrome (ORPHA:904, frequent)
- GTF2IRD2: Williams syndrome (ORPHA:904, frequent)
- GTF3C3 (general transcription factor IIIC subunit 3): neurodevelopmental disorder with dysmorphic facies, brain anomalies, and seizures (OMIM:621201, 1/12)
- H4C5: Tessadori-Van Haaften neurodevelopmental syndrome 3 (OMIM:619950, 1/17)
- HCN1: Non-specific early-onset epileptic encephalopathy (ORPHA:442835, occasional); developmental and epileptic encephalopathy, 24 (OMIM:615871, 1/6)
- HCRT: Narcolepsy type 1 (ORPHA:2073, frequent)
- HDAC4: 2q37 microdeletion syndrome (ORPHA:1001, occasional)
- HDAC8: Cornelia de Lange syndrome (ORPHA:199, frequent)
- HDC (histidine decarboxylase): Tourette syndrome (OMIM:137580)
- HEPACAM: Macrocephaly-intellectual disability-autism syndrome (ORPHA:210548, very rare)
- HERC2: Prader-Willi syndrome (OMIM:176270, frequent)
- HIRA: 22q11.2 deletion syndrome (ORPHA:567, frequent)
- HLA-DQB1: Narcolepsy type 1 (ORPHA:2073, frequent)
- HLA-DRB1: Narcolepsy type 1 (ORPHA:2073, frequent)
- HMGA2: Silver-Russell syndrome due to a point mutation (ORPHA:397590, occasional)
- HNRNPH2 (heterogeneous nuclear ribonucleoprotein H2): intellectual developmental disorder, X-linked, syndromic, Bain type (OMIM:300986, 2/6)
- HNRNPK: Au-Kline syndrome (OMIM:616580, 1/2)
- HNRNPR: neurodevelopmental disorder with dysmorphic facies and skeletal and brain abnormalities (OMIM:620073, 2/4)
- HOXA2: Microtia (ORPHA:83463, occasional)
- HPD: Tyrosinemia type 3 (ORPHA:69723, occasional)
- HSPG2: Schwartz-Jampel syndrome (ORPHA:800, occasional)
- IFNG: Tuberous sclerosis complex (ORPHA:805, occasional); tuberous sclerosis 2 (OMIM:613254)
- IGF1: Growth delay due to insulin-like growth factor type 1 deficiency (ORPHA:73272, very frequent)
- IGF2: Silver-Russell syndrome due to a point mutation (ORPHA:397590, occasional)
- IQSEC1: intellectual developmental disorder with short stature and behavioral abnormalities (OMIM:618687, 3/5)
- IVD: Isovaleric acidemia (ORPHA:33, occasional)
- JARID2: developmental delay with variable intellectual disability and dysmorphic facies (OMIM:620098, 1/16)
- JMJD1C (jumonji domain containing 1C): 22q11.2 deletion syndrome (ORPHA:567, frequent)
- JRK (Jrk helix-turn-helix protein): Childhood absence epilepsy (ORPHA:64280, frequent)
- KAT5 (lysine acetyltransferase 5): neurodevelopmental disorder with dysmorphic facies, sleep disturbance, and brain abnormalities (OMIM:619103, 2/3)
- KAT8: Li-Ghorbani-Weisz-Hubshman syndrome (OMIM:618974, 1/9)
- KCNA2: Non-specific early-onset epileptic encephalopathy (ORPHA:442835, occasional)
- KCNA4: microcephaly, cataracts, impaired intellectual development, and dystonia with abnormal striatum (OMIM:618284, 4/4)
- KCNB1: Non-specific early-onset epileptic encephalopathy (ORPHA:442835, occasional)
- KCNC2: Non-specific early-onset epileptic encephalopathy (ORPHA:442835, occasional)
- KCNH5: Non-specific early-onset epileptic encephalopathy (ORPHA:442835, occasional); developmental and epileptic encephalopathy 112 (OMIM:620537, 1/1)
- KCNK3: developmental delay with sleep apnea (OMIM:621402, 1/1)
- KCNN2: neurodevelopmental disorder with or without variable movement or behavioral abnormalities (OMIM:619725, 3/10)
- KCNT1: Sleep-related hypermotor epilepsy (ORPHA:98784, very rare)
- KDM2B: neurodevelopmental disorder with congenital cardiac defects and variable renal and ocular abnormalities (OMIM:621474, 1/5)
- KDM3B: Diets-Jongmans syndrome (OMIM:618846, 4/15)
- KDM4B: intellectual developmental disorder, autosomal dominant 65 (OMIM:619320, 2/5)
- KDM6B: neurodevelopmental disorder with coarse facies and mild distal skeletal abnormalities (OMIM:618505, 20/20)
- KICS2 (KICSTOR subunit 2): autosomal recessive intellectual developmental disorder 83 (OMIM:621100, 2/5)
- KIF11: microcephaly with or without chorioretinopathy, lymphedema, or impaired intellectual development (OMIM:152950)
- KIF14: microcephaly 20, primary, autosomal recessive (OMIM:617914, 1/6)
- KMT2B: Dystonia 28 (ORPHA:589618, occasional); intellectual developmental disorder, autosomal dominant 68 (OMIM:619934, 1/9)
- KMT5B: intellectual developmental disorder, autosomal dominant 51 (OMIM:617788, 1/7)
- KPNA3: spastic paraplegia 88, autosomal dominant (OMIM:620106, 1/2)
- KRAS: Lynch syndrome (ORPHA:144, frequent)
- LAMP2: Danon disease (ORPHA:34587, occasional)
- LGI3: intellectual developmental disorder with muscle tone abnormalities and distal skeletal defects (OMIM:620007, 4/16)
- LHCGR: Familial peripheral male-limited precocious puberty (ORPHA:3000, occasional)
- LIMK1: Williams syndrome (ORPHA:904, frequent)
- LMAN2L: intellectual developmental disorder, autosomal dominant 69 (OMIM:617863, 1/4)
- LRRC7: autosomal dominant intellectual developmental disorder 77 (OMIM:621415, 10/10)
- MAB21L1: Cerebello-oculo-facio-genital syndrome (ORPHA:495875, occasional)
- MADD: neurodevelopmental disorder with dysmorphic facies, impaired speech, and hypotonia (OMIM:619005, 2/5)
- MAGEL2: Prader-Willi syndrome (OMIM:176270, frequent)
- MAP1B: periventricular nodular heterotopia 9 (OMIM:618918, 6/16)
- MAPK1: Distal 22q11.2 microdeletion syndrome (ORPHA:261330, occasional); Noonan syndrome 13 (OMIM:619087, 3/7)
- MARK2: autosomal dominant intellectual developmental disorder 76 (OMIM:621285, 2/2)
- MAU2: Cornelia de Lange syndrome 7 (OMIM:621570, 5/5); Cornelia de Lange syndrome (ORPHA:199, frequent)
- MCTP2: Distal deletion 15q syndrome (ORPHA:1596, frequent)
- MDGA2 (MAM domain containing glycosylphosphatidylinositol anchor 2): Non-specific early-onset epileptic encephalopathy (ORPHA:442835, occasional)
- MED12: FG syndrome type 1 (ORPHA:93932, occasional); FG syndrome 1 (OMIM:305450); Lujan-Fryns syndrome (ORPHA:776, frequent)
- MED12L: Nizon-Isidor syndrome (OMIM:618872, 3/7)
- MED13: intellectual developmental disorder 61 (OMIM:618009, 3/13)
- MED16: Guillouet-Gordon syndrome (OMIM:621220, 2/2)
- METTL27: Williams syndrome (ORPHA:904, frequent)
- MKRN3: Prader-Willi syndrome (OMIM:176270, frequent)
- MKRN3-AS1: Prader-Willi syndrome (OMIM:176270, frequent)
